Organism: Drosophila melanogaster
Source: FlyBase phenotype annotations (phenotypic class, or the anatomical structure affected)

Genes whose perturbation gives this phenotype (1):
- fru (fruitless): fru<F> (male) PMID:24440391; fru<M> (female) PMID:24440391

Phenotype: adult fruitless aSP4 (male) neuron
Adult male fruitless-expressing neuron with its cell body in the anterior superior protocerebrum (Yu et al., 2010). It is intrinsic to the lateral protocerebral complex (Yu et al., 2010). The female equivalent of this cell does not have extensive arbors in the ring structure (Yu et al., 2010). There is one of these cells per hemisphere (Yu et al., 2010). It is also a dopaminergic cell of the PAL cluster (Xie et al., 2018).
Identifier: FBbt:00110555
Synonyms: male aSP4 neuron
Parent terms: is a adult fruitless aSP4 neuron; part of male organism
